# cellular response to bacterial lipopeptide (GO:0071221)

Organism: Rattus norvegicus
Source: miEAA, GO Annotations indirect mature

microRNAs (2):
rno-miR-344b-1-3p, rno-miR-144-3p
